Gene list: PMC5860940 F2
Species: Homo sapiens
Database: Enrichr library PFOCR Pathways 2023
Study: PMC5860940
Set type: genes read from a pathway figure of a published paper
Resource: https://pfocr.wikipathways.org/

Genes (10):
BMI1 FBXW7 GSK3B MMP9 MTOR PTEN S100A4 SALL4 SOX9 ZEB1
